Organism: Homo sapiens
Source: Gene Ontology annotations
Aspect: molecular function
Evidence codes: IBA biological aspect of ancestor; IDA direct assay; IEA electronic annotation; TAS traceable author statement

Genes annotated directly (5):
- SPTLC1: contributes to, IDA (part of glycosphingolipid biosynthetic process; part of ceramide biosynthetic process; occurs in cytoplasmic side of endoplasmic reticulum membrane; has input L-serine zwitterion; has input palmitoyl-CoA(4-)) PMID:19416851; IDA (part of ceramide biosynthetic process; occurs in cytoplasmic side of endoplasmic reticulum membrane; has input L-serine zwitterion; has input palmitoyl-CoA(4-); has output 3-dehydrosphinganinium(1+)) PMID:19416851; IDA (part of ceramide biosynthetic process; occurs in cytoplasmic side of endoplasmic reticulum membrane; has input L-serine zwitterion; has input palmitoyl-CoA(4-)) PMID:19416851; IDA PMID:25332431; 1 more | enables, IDA PMID:19416851; TAS PMID:9363775; IEA
- SPTLC2: contributes to, IDA (part of glycosphingolipid biosynthetic process; part of ceramide biosynthetic process; occurs in cytoplasmic side of endoplasmic reticulum membrane; has input L-serine zwitterion; has input palmitoyl-CoA(4-)) PMID:19416851; IDA (part of ceramide biosynthetic process; occurs in cytoplasmic side of endoplasmic reticulum membrane; has input L-serine zwitterion; has input palmitoyl-CoA(4-); has output 3-dehydrosphinganinium(1+)) PMID:19416851; IDA (part of ceramide biosynthetic process; occurs in cytoplasmic side of endoplasmic reticulum membrane; has input L-serine zwitterion; has input palmitoyl-CoA(4-)) PMID:19416851; IDA PMID:25332431; 2 more | enables, IDA PMID:19416851; IDA PMID:20920666; IDA PMID:26573920; TAS PMID:9363775; 2 more
- SPTLC3: enables, IDA PMID:19416851; IDA PMID:19648650; IEA; IBA
- SPTSSA: contributes to, IDA (part of glycosphingolipid biosynthetic process; part of ceramide biosynthetic process; occurs in cytoplasmic side of endoplasmic reticulum membrane; has input L-serine zwitterion; has input palmitoyl-CoA(4-)) PMID:19416851; IDA (part of ceramide biosynthetic process; occurs in cytoplasmic side of endoplasmic reticulum membrane; has input L-serine zwitterion; has input palmitoyl-CoA(4-); has output 3-dehydrosphinganinium(1+)) PMID:19416851; IDA (part of ceramide biosynthetic process; occurs in cytoplasmic side of endoplasmic reticulum membrane; has input L-serine zwitterion; has input palmitoyl-CoA(4-)) PMID:19416851; IBA | enables, IDA PMID:19416851; IDA PMID:25691431
- SPTSSB: contributes to, IDA PMID:19416851; IBA; IEA

Complexes and other annotated entities (4):
- Serine palmitoyltransferase complex, SPTLC1-SPTLC2-SPTSSA variant: enables, IDA PMID:33558761
- Serine palmitoyltransferase complex, SPTLC1-SPTLC2-SPTSSB variant: enables, IDA PMID:19416851
- Serine palmitoyltransferase complex, SPTLC1-SPTLC3-SPTSSA variant: enables, IDA PMID:19416851
- Serine palmitoyltransferase complex, SPTLC1-SPTLC3-SPTSSB variant: enables, IDA PMID:19416851

GO term: serine C-palmitoyltransferase activity
Catalysis of the reaction: L-serine + H+ + palmitoyl-CoA = 3-dehydrosphinganine + CO2 + CoA.
Identifier: GO:0004758
Parent terms: is a C-palmitoyltransferase activity
